# PMC7770202 F8

Organism: Homo sapiens
Source: Enrichr library PFOCR Pathways 2023
Set type: genes read from a pathway figure of a published paper
Resource: https://pfocr.wikipathways.org/

Genes (9):
- CALCA (calcitonin related polypeptide alpha)
- NFKB1 (nuclear factor kappa B subunit 1)
- NPY (neuropeptide Y)
- ATF3 (activating transcription factor 3)
- BDNF (brain derived neurotrophic factor)
- TAC1 (tachykinin precursor 1)
- RELA (RELA proto-oncogene, NF-kB subunit)
- TRPA1 (transient receptor potential cation channel subfamily A member 1)
- RAMP1 (receptor activity modifying protein 1)

Study: PMC7770202
